Phenotype: abnormal gas homeostasis
Species: Mus musculus
Database: Mouse Genome Informatics, Mammalian Phenotype annotations of single-gene genotypes
Description: anomaly in the processes involved in the maintenance of an internal equilibrium of gaseous elements in animal tissues or blood
Identifier: MP:0003948
Parent terms: is a abnormal homeostasis
Child terms with annotated genes: abnormal oxygen level (261); abnormal blood gas level (8); abnormal carbon dioxide level (10); abnormal nitric oxide homeostasis (45); abnormal respiratory quotient (165); abnormal oxygen consumption (182); abnormal carbon dioxide production (53)
Further genes annotated only to more specific terms: 579

Genes whose perturbation gives this phenotype (11):
- Agpat2 (1-acylglycerol-3-phosphate O-acyltransferase 2): Agpat2<tm1Garg>/Agpat2<tm1Garg> PMID:19187773
- Helz2 (helicase with zinc finger 2, transcriptional coactivator): Helz2<tm1Tesa>/Helz2<tm1Tesa> PMID:25004093
- Pnpla2 (patatin-like phospholipase domain containing 2): Pnpla2<tm1Rze>/Pnpla2<tm1Rze> PMID:16675698
- Oma1 (OMA1 zinc metallopeptidase): Oma1<tm1Otin>/Oma1<tm1Otin> PMID:22433842
- Cbl (Cbl proto-oncogene): Cbl<tm1Ddlb>/Cbl<tm1Ddlb> PMID:15520865
- Adipoq (adiponectin, C1Q and collagen domain containing): Adipoq<tm1Ish>/Adipoq<tm1Ish> PMID:23684624
- Tlr4 (toll-like receptor 4): Tlr4<Lps-d>/Tlr4<Lps-d> PMID:17519423
- Ncor2 (nuclear receptor co-repressor 2): Ncor2<tm1Rev>/Ncor2<tm1Rev> PMID:19066220
- Gnas (GNAS complex locus): Gnas<tm1Lsw>/Gnas<+> PMID:10712433; Gnas<tm2Jop>/Gnas<+> PMID:22215617
- Nr2c2 (nuclear receptor subfamily 2, group C, member 2): Nr2c2<tm1Amj>/Nr2c2<tm1Amj> PMID:20864514
- Edn2 (endothelin 2): Edn2<tm1Ywa>/Edn2<tm1Ywa> PMID:23676500
